Disease: dystonia 30
Species: Saccharomyces cerevisiae S288C
Database: Alliance of Genome Resources disease annotations
Description: A dystonia characterized by the onset of symptoms in the first decades of life, with oromandibular, cervical, bulbar, or upper limb dystonia, and usually show slow progression to generalized dystonia. Some patients may lose ambulation and have neurocognitive impairment, including mild intellectual disability or psychiatric manifestations with has material basis in heterozygous mutation in the VPS16 gene on chromosome 20p13.
Identifier: DOID:0060937
Synonyms: DYT30; VPS16-associated disorder; VPS16-related condition
Parent terms: is a autosomal dominant disease; is a dystonia
Evidence codes: IEA electronic annotation

Associated genes (1):
- VPS16 (tethering complex subunit VPS16): implicated via orthology, IEA based on VPS16 (Hsa)
